7-beta-hydroxysteroid dehydrogenase (NADP+) activity
Mus musculus, Gene Ontology annotations

Catalysis of the reaction: a 7-beta-hydroxysteroid + NADP+ = a 7-oxosteroid + NADPH + H+.

Identifier: GO:0047022
Parent terms: is a steroid dehydrogenase activity, acting on the CH-OH group of donors, NAD or NADP as acceptor
Aspect: molecular function
Evidence codes: IDA direct assay; IEA electronic annotation

Genes annotated directly (2):
- Hsd11b1 (hydroxysteroid 11-beta dehydrogenase 1): enables, IEA
- Hsd11b2 (hydroxysteroid 11-beta dehydrogenase 2): enables, IDA (has input 7beta-hydroxycholesterol; has output 7-ketocholesterol; part of positive regulation of smoothened signaling pathway) PMID:30340023; IEA
